Gene set: McGillivray syndrome
Species: Homo sapiens
Database: Enrichr library Rare Diseases AutoRIF ARCHS4 Predictions
Set type: genes associated with a disease
Resource: https://amp.pharm.mssm.edu/geneshot/

Genes (200):
ABL1, ACIN1, ADD1, ADGRL2, AFAP1, AFDN, AFF4, AGAP1, AKAP11, AMOTL1, ANKRD17, ANKRD52, AP2B1, APP, ARHGAP21, ARHGAP35, ARHGEF12, ARHGEF17, ATN1, ATP2A2, ATP2B4, ATP9A, ATRN, BLTP1, BMPR2,
BPNT2, CAMSAP2, CANX, CDC42BPB, CHD4, CKAP5, CLASP1, CLIC4, CLTC, CNOT1, CNOT12, COL4A5, COL5A1, COL5A2, CTIF, CTNNA1, CTNND1, DAB2IP, DAG1, DCHS1, DDX17, DOCK1, DST, DVL3, DYNC1H1,
DYNC1LI2, EIF4G3, EP300, EP400, EPB41L2, EVC, EXOC6B, FAM168A, FAM168B, FERMT2, FKBP10, FMNL2, FSTL1, FUBP3, GCN1, GPR107, GSK3B, GTF2I, GTF2IP4, GTF3C1, HDLBP, HECTD1, HECTD4, HERC2, HIPK2,
HNRNPU, HTT, HUWE1, ICE1, IPO7, JCAD, KDM3B, KDM5C, KIF13A, KIF1B, KIF5B, KIRREL1, LAMB1, LAMB2, LAMC1, LARP1, LIFR, LMTK2, LRP1, LRP6, MACF1, MAP4, MAP4K4, MED13, MEGF8,
MIB1, MPDZ, MPRIP, MRC2, MTCL2, MTOR, MYH10, NAV2, NCKAP1, NDST1, NEO1, NF1, NFAT5, NFE2L1, NID1, NLGN2, NOMO1, NOTCH2, NR2C2, NSD2, NUMA1, PAFAH1B1, PANK3, PIK3C2A, PKP4,
PLCG1, PRKDC, PRPF8, PRRC2A, PRRC2B, PTK7, PTPN11, PTPN21, PTPRK, PTPRM, PTPRS, QKI, RABGAP1, RAD23B, RALGAPB, RERE, RP11-958N24.1, SACS, SASH1, SCRN1, SECISBP2L, SFPQ, SH3BP4, SH3PXD2A, SH3PXD2B,
SKI, SLC12A4, SMG1, SORT1, SPAG9, SPIN1, SPTAN1, SPTBN1, SREBF2, SRRM2, STRN, SUPT6H, TANC1, TAOK1, TAOK2, TCF20, TEAD1, TENM3, TIMP2, TJP1, TLN2, TM9SF3, TMTC1, TNPO1, TNPO2,
TNRC6A, TRIO, TRIP12, TRRAP, TSPAN9, UBFD1, UBR3, UBR4, UBR5, UGGT1, USP22, USP24, VPS13D, WDFY3, WNK1, WWC2, YAP1, YLPM1, YWHAG, ZC3H7B, ZCCHC14, ZFYVE9, ZHX3, ZNF609, ZNF664
